Disease: familial adult myoclonic epilepsy 3
Species: Danio rerio
Database: Alliance of Genome Resources disease annotations
Description: A familial adult myoclonic epilepsy characterized by onset between 10 and 40 years of age of cortical tremor, mainly affecting the hands and voice that has material basis in a heterozygous 5-bp repeat expansion in the MARCHF6 gene on chromosome 5p15.2.
Identifier: DOID:0111695
Synonyms: FAME3; familial cortical myoclonic tremor and epilepsy 3; familial cortical myoclonic tremor with epilepsy 3; FCMTE3
Parent terms: is a autosomal dominant disease; is a familial adult myoclonic epilepsy
Evidence codes: IEA electronic annotation

Associated genes (1):
- marchf6 (membrane-associated ring finger (C3HC4) 6): implicated via orthology, IEA based on MARCHF6 (Hsa)
